microRNA set: regulation of centriole-centriole cohesion (GO:0030997)
Species: Rattus norvegicus
Database: miEAA, GO Annotations indirect mature

microRNAs (1):
rno-miR-200a-3p
